microRNA set: GCUGGUA
Species: Gallus gallus
Database: miEAA, miRBase Seed family mature

microRNAs (1):
gga-miR-133a-5p
